Compound: PD217695
Species: Homo sapiens
Database: Probes & Drugs

Targets (14):
- AMPC: biochemical pActivity 6.2
- KDM4E (lysine demethylase 4E): biochemical pActivity 4.5
- LMNA (lamin A/C): biochemical pActivity 4.9
- PTPN11 (protein tyrosine phosphatase non-receptor type 11): biochemical pActivity 5.65
- ALOX15 (arachidonate 15-lipoxygenase): biochemical pActivity 6.2
- HTR1A (5-hydroxytryptamine receptor 1A): biochemical pActivity 6.84
- HSD17B10 (hydroxysteroid 17-beta dehydrogenase 10): biochemical pActivity 4.5
- HTR2C (5-hydroxytryptamine receptor 2C): biochemical pActivity 7.17
- HTR6 (5-hydroxytryptamine receptor 6): cellular pActivity 7.01
- HTR2A (5-hydroxytryptamine receptor 2A): biochemical pActivity 7.17
- POLB (DNA polymerase beta): biochemical pActivity 5.75
- HTR2B (5-hydroxytryptamine receptor 2B): biochemical pActivity 7.17
- L3MBTL1 (L3MBTL histone methyl-lysine binding protein 1): biochemical pActivity 4.5
- SLC6A4 (solute carrier family 6 member 4): cellular pActivity 6.16
